negative regulation of osteoclast differentiation
Rattus norvegicus, Gene Ontology annotations

Any process that stops, prevents, or reduces the frequency, rate or extent of osteoclast differentiation.

Identifier: GO:0045671
Synonyms: down regulation of osteoclast differentiation; down-regulation of osteoclast differentiation; downregulation of osteoclast differentiation
Parent terms: is a negative regulation of myeloid leukocyte differentiation; is a regulation of osteoclast differentiation
Regulates: negatively regulates osteoclast differentiation
Child terms with annotated genes: negative regulation of osteoclast development (4)
Aspect: biological process
Evidence codes: IBA biological aspect of ancestor; IEA electronic annotation; IMP mutant phenotype; ISO sequence orthology; ISS sequence or structural similarity

Genes annotated directly (6):
- Tnfrsf11b (TNF receptor superfamily member 11B): acts upstream of or within, ISO | involved in, ISO
- Ccl3 (C-C motif chemokine ligand 3): involved in, ISS; ISO
- Sfrp1 (secreted frizzled-related protein 1): acts upstream of or within, ISO | involved in, IMP PMID:17540629; IEA
- Mafb (MAF bZIP transcription factor B): involved in, ISS; IEA; ISO
- Tmem178a (transmembrane protein 178A): involved in, ISS; IBA; IEA; ISO
- Erfe (erythroferrone): acts upstream of, ISS; ISO

Genes annotated directly: involved in, IEA; ISO (4):
Lrrc17, Fbn1, Tnfaip6, Stac2

Genes annotated directly: involved in, ISO (8):
Calca, Fstl3, Gpr137b, Gpr55, Lilrb4, Pilrb1, Pirb, Rab44

Genes annotated directly: acts upstream of or within, ISO (13):
Ceacam1, Clec2d, Ctnnb1, Ifnb1, Ifng, Il4, Inpp4b, Inpp5d, Nf1, Pias3, Pik3r1, Tob2, Ubash3b

Further genes annotated to more specific terms (3):
Tjp2 Cldn18 Fbxw7
